# glycogen storage disease V

Organism: Homo sapiens
Source: Alliance of Genome Resources disease annotations
Evidence codes: IAGP association of genotype and phenotype; IEA electronic annotation

A glycogen storage disease that is characterized by onset of exercise intolerance and muscle cramps in childhood or adolescence and that has material basis in homozygous or compound heterozygous mutation in the PYGM gene, which encodes muscle glycogen phosphorylase, on chromosome 11q13.

Associated genes (2):
- PYGM (glycogen phosphorylase, muscle associated): implicated via orthology, IEA based on Pygm (Mmu) | implicated, IAGP PMID:9633816; IAGP
- HIF1A (hypoxia inducible factor 1 subunit alpha): implicated via orthology, IEA based on Hif1a (Mmu)

Identifier: DOID:2746
Synonyms: glycogenosis 5; glycogen storage disease 5; Glycogen Storage Disease Type 5; glycogen storage disease type V; GSD5; GSD V
Parent terms: is a autosomal recessive disease; is a glycogen storage disease
